Senile lentigo
Homo sapiens, Enrichr library DisGeNET

Set type: genes associated with a disease
Resource: https://www.disgenet.org

Genes (23):
MAP2K1 EDN1 RANBP2 KITLG RAF1 PRKAR1A MYG1 BRAF PRSS1 EDNRB PTPN11 TRPC1 STK11 MAP2K2 SFRP2 FGFR3 PIK3CA TYR KRAS MITF TYRP1 TNF TRP-AGG2-5
